# UGGAGUU

Organism: Rattus norvegicus
Source: miEAA, miRBase Seed family mature

microRNAs (1):
- rno-miR-3068-5p
